# Dissociative Amnesia

Organism: Homo sapiens
Source: Harmonizome dataset DisGeNET Gene-Phenotype Associations
Set type: phenotype
Association: gene-phenotype associations curated from genetic association studies
Measurement: genetic association by data aggregation from genome-wide association and other genetic association studies

A dissociative disorder where he continuity of the patient's memory is disrupted. Patients with dissociative amnesia have recurrent episodes in which they forget important personal information or events, usually connected with trauma or severe stress. (Human Disease Ontology, DOID_11037)

Genes (17):
- GRP (gastrin releasing peptide)
- IL1A (interleukin 1 alpha)
- TAC1 (tachykinin precursor 1)
- CSF2 (colony stimulating factor 2)
- AVP (arginine vasopressin)
- PDYN (prodynorphin)
- GNAI3 (G protein subunit alpha i3)
- GNAI1 (G protein subunit alpha i1)
- HRH3 (histamine receptor H3)
- POMC (proopiomelanocortin)
- APP (amyloid beta precursor protein)
- IL2 (interleukin 2)
- IL6 (interleukin 6)
- SIGMAR1 (sigma receptor chaperone 1)
- PREP (prolyl endopeptidase)
- TRH (thyrotropin releasing hormone)
- NGF (nerve growth factor)

Link: https://www.disgenet.org/browser/0/1/0/C0236795
